protein-DNA complex
Mus musculus, miEAA, miRPathDB GO Cellular component mature

microRNAs (6):
mmu-miR-206-3p, mmu-miR-532-5p, mmu-miR-135b-5p, mmu-miR-222-3p, mmu-miR-135a-5p, mmu-miR-3078-5p
